Organism: Drosophila melanogaster
Source: FlyBase phenotype annotations (phenotypic class, or the anatomical structure affected)

Genes whose perturbation gives this phenotype (7):
- N (Notch): N<55e11> (embryonic stage 16) PMID:22046261
- sli (slit): sli<2> PMID:1997208
- mam (mastermind): mam<ΔC> (embryonic stage 16) PMID:22046261
- sim (single-minded): sim<2> PMID:1997208
- jing (jing): jing<3> PMID:12015288
- tgo (tango): tgo<1> PMID:9409674
- oc (ocelliless): oc<9> PMID:1997208

Phenotype: neuroblast MNB
Unpaired neuroblast that forms from the mesectodermal cells of the ventral midline during the fourth wave of delamination (Schmid et al., 1999). During embryonic development, it gives rise to a cluster of around 8 cells with bilateral projections (Schmid et al., 1999). In the embryo, one of these cells can be found in each segment from S1-A10 (Birkholz et al., 2013; Urbach et al., 2016). In the larva, it resumes proliferation in segments S3 to A1 (Lacin and Truman, 2016). The neurons that develop from this neuroblast after larval hatching form postembryonic lineage 0 (Lacin and Truman, 2016).
Identifier: FBbt:00001419
Synonyms: lineage 0 neuroblast; lineage MNB neuroblast; medial neuroblast; median neuroblast; NB 0; neuroblast 0
Parent terms: is a stage 4 neuroblast; is a segmentally-repeated neuroblast
